Organism: Homo sapiens
Source: Probes & Drugs

Targets (41):
- LMNA (lamin A/C): biochemical pActivity 6.55
- TUBB4A (tubulin beta 4A class IVa): biochemical pActivity 5.79; cellular pActivity 6.12
- ADORA2A (adenosine A2a receptor): cellular pActivity 5.25
- TUBB2A (tubulin beta 2A class IIa): biochemical pActivity 5.79; cellular pActivity 6.12
- TP53 (tumor protein p53): biochemical pActivity 5.1
- CYP1A2 (cytochrome P450 family 1 subfamily A member 2): biochemical pActivity 5.95
- TUBB2B (tubulin beta 2B class IIb): biochemical pActivity 5.64
- NPSR1 (neuropeptide S receptor 1): biochemical pActivity 6.0
- NPC1 (NPC intracellular cholesterol transporter 1): biochemical pActivity 5.14
- NFKB1 (nuclear factor kappa B subunit 1): biochemical pActivity 7.9
- HTT (huntingtin): biochemical pActivity 6.35
- TUBA1A (tubulin alpha 1a): biochemical pActivity 6.12
- HTR2B (5-hydroxytryptamine receptor 2B): cellular pActivity 4.8
- TUBB1 (tubulin beta 1 class VI): biochemical pActivity 5.79; cellular pActivity 6.12
- TUBB (tubulin beta class I): biochemical pActivity 5.79; cellular pActivity 6.12
- TUBA4A (tubulin alpha 4a): biochemical pActivity 5.79; cellular pActivity 6.12
- TUBA3C (tubulin alpha 3c): biochemical pActivity 5.79; cellular pActivity 6.12
- RORC (RAR related orphan receptor C): biochemical pActivity 5.5
- MTOR (mechanistic target of rapamycin kinase): cellular pActivity 6.93
- PMP22 (peripheral myelin protein 22): biochemical pActivity 4.57
- TUBB6 (tubulin beta 6 class V): biochemical pActivity 5.79; cellular pActivity 6.12
- TUBA1B (tubulin alpha 1b): biochemical pActivity 5.79; cellular pActivity 6.12
- GMNN (geminin DNA replication inhibitor): biochemical pActivity 6.8
- THPO (thrombopoietin): biochemical pActivity 7.9
- BLM (BLM RecQ like helicase): biochemical pActivity 8.7
- MAOA (monoamine oxidase A): cellular pActivity 4.62
- LEF: biochemical pActivity 7.0
- ABL1 (ABL proto-oncogene 1, non-receptor tyrosine kinase): biochemical pActivity 6.19
- CREBBP (CREB binding lysine acetyltransferase): biochemical pActivity 5.9; cellular pActivity 6.1
- ADORA1 (adenosine A1 receptor): cellular pActivity 4.42
- TSHR (thyroid stimulating hormone receptor): biochemical pActivity 6.4
- ALDH1A1 (aldehyde dehydrogenase 1 family member A1): biochemical pActivity 5.5
- TUBA3E (tubulin alpha 3e): biochemical pActivity 5.79; cellular pActivity 6.12
- IMPA1 (inositol monophosphatase 1): biochemical pActivity 4.55
- SLC6A3 (solute carrier family 6 member 3): cellular pActivity 5.26
- MAPT (microtubule associated protein tau): biochemical pActivity 4.55
- TUBB8 (tubulin beta 8 class VIII): biochemical pActivity 5.79; cellular pActivity 6.12
- TUBB4B (tubulin beta 4B class IVb): biochemical pActivity 5.79; cellular pActivity 6.12
- HIF1A (hypoxia inducible factor 1 subunit alpha): biochemical pActivity 6.2
- TUBB3 (tubulin beta 3 class III): biochemical pActivity 5.79; cellular pActivity 6.12
- TUBA1C (tubulin alpha 1c): biochemical pActivity 5.79; cellular pActivity 6.12

Compound: NOCODAZOLE
